# ammonium channel activity

Organism: Schizosaccharomyces pombe
Source: Gene Ontology annotations
Aspect: molecular function
Evidence codes: IBA biological aspect of ancestor; IEA electronic annotation; IGI genetic interaction; IMP mutant phenotype; ISO sequence orthology

Enables the energy-independent facilitated diffusion of ammonium through a transmembrane aqueous pore or channel.

Genes annotated directly (4):
- amt2 (plasma membrane ammonium transmembrane transporter Amt2): enables, IMP PMID:16999738; IEA; IBA
- amf1 (transporter Amf1): enables, ISO
- amt1 (plasma membrane ammonium transmembrane transporter Amt1): enables, IMP PMID:16999738; IEA; IBA
- amt3 (plasma membrane ammonium transmembrane transporter Amt3): enables, IGI with amt2 PMID:16999738; IEA; IBA

Identifier: GO:0008519
Parent terms: is a channel activity
